decreased hepatoblast number
Mus musculus, Mouse Genome Informatics, Mammalian Phenotype annotations of single-gene genotypes

reduced number of the bi-potent cells that retain the ability to divide and proliferate throughout life to provide progenitor cells that can differentiate into hepatocytes and cholangiocytes

Identifier: MP:0012243
Parent terms: is a abnormal hepatoblast morphology

Genes whose perturbation gives this phenotype (2):
- Brd1 (bromodomain containing 1): Brd1<tm1Hko>/Brd1<tm1Hko> PMID:21753189
- Foxm1 (forkhead box M1): Foxm1<tm1.1Rhc>/Foxm1<tm1.1Rhc> PMID:15531365
